Relations of Homo sapiens DNAJC30 in curated interaction databases, through Pathway Commons

DNAJC30 interacts with ABCA6 (BioGRID) [PMID 33961781]; ACAD9 (BioGRID) [PMID 33957083]; ADAMTS12 (BioGRID) [PMID 33961781]; AFG3L2 (BioGRID) [PMID 33957083]; ANO4 (BioGRID) [PMID 33961781]; APP (BioGRID) [PMID 21244100, 33957083]; AQP6 (IntAct/BioGRID) [PMID 32296183]; ATAD3A (BioGRID) [PMID 33957083]; ATAD3B (BioGRID) [PMID 33957083]; BCAP31 (BioGRID) [PMID 33957083]; BCL2L12 (BioGRID) [PMID 33961781]; BCS1L (BioGRID) [PMID 33961781]; BEST2 (IntAct/BioGRID) [PMID 32296183]; BSCL2 (BioGRID) [PMID 33961781]; C1QBP (BioGRID) [PMID 33957083]; C3orf52 (BioGRID) [PMID 33961781]; CALN1 (IntAct/BioGRID) [PMID 32296183]; CALR (BioGRID) [PMID 33957083]; CALU (BioGRID) [PMID 33957083]; CANX (BioGRID) [PMID 33957083]; CCDC47 (BioGRID) [PMID 33957083]; CCNF (BioGRID) [PMID 33729478]; CHCHD3 (BioGRID) [PMID 33957083]; CHCHD6 (BioGRID) [PMID 33957083]; CHRNA9 (IntAct/BioGRID) [PMID 26186194, 28514442, 33961781].
DNAJC30 interacts with CHRNB1 (BioGRID) [PMID 33961781]; CKAP4 (BioGRID) [PMID 33957083]; CLCC1 (BioGRID) [PMID 33957083]; CLEC16A (BioGRID) [PMID 36538041]; CLPB (BioGRID) [PMID 33957083]; CLPTM1L (BioGRID) [PMID 33957083]; COA7 (BioGRID) [PMID 33957083]; COLGALT1 (BioGRID) [PMID 33957083]; COPE (BioGRID) [PMID 33957083]; COQ5 (BioGRID) [PMID 33957083]; COX15 (BioGRID) [PMID 33957083]; COX4I1 (BioGRID) [PMID 33957083]; COX5A (BioGRID) [PMID 33957083]; COX6C (BioGRID) [PMID 33957083]; COX7A2 (BioGRID) [PMID 33957083]; CREB3 (IntAct/BioGRID) [PMID 21516116, 31515488]; CUL2 (BioGRID) [PMID 33957083]; DAP3 (BioGRID) [PMID 33957083]; DDOST (BioGRID) [PMID 33957083]; DKK3 (IntAct/BioGRID) [PMID 28514442, 33961781]; DLST (BioGRID) [PMID 33957083]; DNAJB1 (BioGRID) [PMID 33957083]; DNAJB11 (BioGRID) [PMID 33957083]; DNAJC10 (BioGRID) [PMID 33957083]; DNMT1 (BioGRID) [PMID 33957083].
DNAJC30 interacts with EBP (IntAct/BioGRID) [PMID 32296183]; ECEL1 (BioGRID) [PMID 33961781]; ECSIT (BioGRID) [PMID 33957083]; ELAC2 (BioGRID) [PMID 33957083]; ELOC (BioGRID) [PMID 33957083]; EMC1 (BioGRID) [PMID 33957083]; EMC2 (BioGRID) [PMID 33957083]; EMC7 (BioGRID) [PMID 33957083]; ERAP2 (BioGRID) [PMID 33957083]; ERO1A (BioGRID) [PMID 33957083]; ERP29 (BioGRID) [PMID 33957083]; EXOSC6 (BIND/BioGRID/HPRD) [PMID 15231747]; FAM209A (IntAct/BioGRID) [PMID 32296183]; FATE1 (IntAct/BioGRID) [PMID 32296183]; FBXO7 (BioGRID) [PMID 27503909]; FGFR2 (IntAct/BioGRID) [PMID 28514442, 33961781]; FKBP8 (BioGRID) [PMID 33957083]; GANAB (BioGRID) [PMID 33957083]; GHITM (BioGRID) [PMID 33957083]; GPX8 (IntAct/BioGRID) [PMID 32296183]; GRAMD1A (BioGRID) [PMID 33957083]; GRPEL1 (BioGRID) [PMID 33957083]; HAX1 (BioGRID) [PMID 33957083]; HDGFL2 (BioGRID) [PMID 33957083]; HNF4A (BIND) [PMID 14988562].
DNAJC30 interacts with HSP90B1 (BioGRID) [PMID 33957083]; HSPA9 (BioGRID) [PMID 33957083]; HYOU1 (BioGRID) [PMID 33957083]; IARS2 (BioGRID) [PMID 33957083]; IKBIP (BioGRID) [PMID 33957083]; IMMT (BioGRID) [PMID 33957083]; JAGN1 (IntAct/BioGRID) [PMID 32296183]; KASH5 (IntAct/BioGRID) [PMID 32296183]; KCNA2 (BioGRID) [PMID 33961781]; LMAN1 (BioGRID) [PMID 33957083]; LMNA (BioGRID) [PMID 24623722]; LRP3 (BioGRID) [PMID 33961781]; LRPAP1 (BioGRID) [PMID 33957083]; LRPPRC (BioGRID) [PMID 33957083]; LRRC25 (IntAct/BioGRID) [PMID 32296183]; LSG1 (BioGRID) [PMID 33957083]; MFSD14B (IntAct/BioGRID) [PMID 32296183]; MGST2 (IntAct/BioGRID) [PMID 32296183]; MIA3 (BioGRID) [PMID 33957083]; MICU1 (BioGRID) [PMID 33957083]; MLEC (BioGRID) [PMID 33957083]; MOGS (BioGRID) [PMID 33957083]; MRM1 (IntAct/BioGRID) [PMID 32296183]; MRPS18B (BioGRID) [PMID 33957083]; MRPS22 (BioGRID) [PMID 33957083].
DNAJC30 interacts with MRPS31 (BioGRID) [PMID 33957083]; MRPS34 (BioGRID) [PMID 33957083]; MRPS7 (BioGRID) [PMID 33957083]; MRPS9 (BioGRID) [PMID 33957083]; MSMO1 (IntAct/BioGRID) [PMID 32296183]; MT-ND1 (BioGRID) [PMID 33961781]; MT-ND4 (BioGRID) [PMID 33961781]; MT-ND5 (BioGRID) [PMID 33961781]; MTX2 (BioGRID) [PMID 33957083]; NBN (BioGRID) [PMID 33957083]; NCAPG (BioGRID) [PMID 33957083]; NCLN (BioGRID) [PMID 33957083]; NDUFA1 (BioGRID) [PMID 33961781]; NDUFA10 (BioGRID) [PMID 33961781]; NDUFA12 (BioGRID) [PMID 33961781]; NDUFA13 (BioGRID) [PMID 33961781]; NDUFA2 (BioGRID) [PMID 33961781]; NDUFA3 (BioGRID) [PMID 33961781]; NDUFA5 (BioGRID) [PMID 33957083, 33961781]; NDUFA6 (BioGRID) [PMID 33961781]; NDUFA7 (IntAct/BioGRID) [PMID 26186194, 28514442, 33961781]; NDUFA9 (BioGRID) [PMID 33961781]; NDUFAB1 (BioGRID) [PMID 33961781]; NDUFAF1 (BioGRID) [PMID 33957083]; NDUFAF3 (BioGRID) [PMID 33957083].
DNAJC30 interacts with NDUFAF4 (BioGRID) [PMID 33957083]; NDUFB1 (BioGRID) [PMID 33961781]; NDUFB10 (BioGRID) [PMID 33957083, 33961781]; NDUFB11 (IntAct/BioGRID) [PMID 28514442, 33957083, 33961781]; NDUFB3 (BioGRID) [PMID 33961781]; NDUFB4 (BioGRID) [PMID 33961781]; NDUFB5 (BioGRID) [PMID 33957083, 33961781]; NDUFB6 (BioGRID) [PMID 33961781]; NDUFB7 (BioGRID) [PMID 33961781]; NDUFB8 (BioGRID) [PMID 33957083, 33961781]; NDUFB9 (BioGRID) [PMID 33961781]; NDUFC2 (BioGRID) [PMID 33961781]; NDUFS1 (BioGRID) [PMID 33961781]; NDUFS2 (BioGRID) [PMID 33957083, 33961781]; NDUFS3 (BioGRID) [PMID 33957083, 33961781]; NDUFS4 (BioGRID) [PMID 26186194, 33961781]; NDUFS5 (BioGRID) [PMID 33961781]; NDUFS6 (IntAct/BioGRID) [PMID 28514442, 33961781]; NDUFS7 (BioGRID) [PMID 33957083, 33961781]; NDUFS8 (BioGRID) [PMID 33957083, 33961781]; NDUFV1 (BioGRID) [PMID 33961781]; NDUFV2 (BioGRID) [PMID 33961781]; NDUFV3 (IntAct/BioGRID) [PMID 26186194, 28514442, 33961781]; NOMO1 (BioGRID) [PMID 33957083]; NUCB1 (BioGRID) [PMID 33957083].
DNAJC30 interacts with NUP205 (BioGRID) [PMID 33961781]; NUP210 (BioGRID) [PMID 33957083]; OCIAD1 (BioGRID) [PMID 33957083]; OCIAD2 (BioGRID) [PMID 33957083]; OPRL1 (IntAct/BioGRID) [PMID 28298427]; P3H1 (BioGRID) [PMID 33957083]; P4HA1 (BioGRID) [PMID 33957083]; P4HB (BioGRID) [PMID 33957083]; PARL (BioGRID) [PMID 33957083]; PDHA1 (BioGRID) [PMID 34079125]; PDIA3 (BioGRID) [PMID 33957083]; PDIA4 (BioGRID) [PMID 33957083]; PDIA6 (BioGRID) [PMID 33957083]; PEX12 (IntAct/BioGRID) [PMID 32296183]; PLOD1 (BioGRID) [PMID 33957083]; PLOD3 (BioGRID) [PMID 33957083]; PMEL (IntAct/BioGRID) [PMID 28514442, 33961781]; POLDIP2 (BioGRID) [PMID 33957083]; PPIB (BioGRID) [PMID 33957083]; PRKCSH (BioGRID) [PMID 33957083]; PSMC4 (BioGRID) [PMID 33957083]; PSMD13 (BioGRID) [PMID 33957083]; PSMD7 (BioGRID) [PMID 33957083]; PTCD3 (BioGRID) [PMID 33957083]; PTPRO (BioGRID) [PMID 27432908].
DNAJC30 interacts with PYCR2 (BioGRID) [PMID 33957083]; PYGM (BioGRID) [PMID 33961781]; RCN1 (BioGRID) [PMID 33957083]; RCN2 (BioGRID) [PMID 33957083]; REEP4 (IntAct/BioGRID) [PMID 32296183]; RNF170 (IntAct/BioGRID) [PMID 32296183]; RPN1 (BioGRID) [PMID 33957083]; RPN2 (BioGRID) [PMID 33957083]; S100B (BioGRID) [PMID 21516116]; SAMM50 (BioGRID) [PMID 33957083]; SCAP (BioGRID) [PMID 33961781]; SCN4A (BioGRID) [PMID 33961781]; SEC63 (BioGRID) [PMID 33957083]; SHMT2 (BioGRID) [PMID 33957083]; SIGLEC12 (IntAct/BioGRID) [PMID 32296183]; SLC10A4 (IntAct/BioGRID) [PMID 32296183]; SLC16A1 (BioGRID) [PMID 33957083]; SLC30A9 (BioGRID) [PMID 33957083]; SLC35C2 (IntAct/BioGRID) [PMID 32296183]; SLC51A (IntAct/BioGRID) [PMID 32296183]; SLC9A6 (IntAct/BioGRID) [PMID 28514442, 33961781]; STOML2 (BioGRID) [PMID 33957083]; STT3B (BioGRID) [PMID 33957083]; SUN1 (BioGRID) [PMID 33957083]; TIMMDC1 (BioGRID) [PMID 33957083].
DNAJC30 interacts with TMED10 (BioGRID) [PMID 33957083]; TMED2 (IntAct/BioGRID) [PMID 28514442, 33961781]; TMEM106A (BioGRID) [PMID 33961781]; TMEM126A (BioGRID) [PMID 33957083]; TMEM126B (BioGRID) [PMID 33957083]; TMEM31 (BioGRID) [PMID 32296183]; TMEM52B (IntAct/BioGRID) [PMID 32296183]; TMEM86B (IntAct/BioGRID) [PMID 32296183]; TMTC3 (BioGRID) [PMID 33957083]; TMX1 (BioGRID) [PMID 33957083]; TOMM40 (BioGRID) [PMID 33961781]; TTYH1 (BioGRID) [PMID 33961781]; TXNDC5 (BioGRID) [PMID 33957083]; UBR5 (BioGRID) [PMID 33957083]; UGGT1 (BioGRID) [PMID 33957083]; VAPA (BioGRID) [PMID 33957083]; VIRMA (BioGRID) [PMID 29507755].